GO term: 5'-3' exonuclease activity
Species: Canis lupus familiaris
Database: Gene Ontology annotations
Description: Catalysis of the hydrolysis of ester linkages within nucleic acids by removing nucleotide residues from the 5' end.
Identifier: GO:0008409
Parent terms: is a exonuclease activity
Child terms with annotated genes: 5'-3' RNA exonuclease activity (4); 5'-3' DNA exonuclease activity (8)
Aspect: molecular function
Evidence codes: IBA biological aspect of ancestor; IEA electronic annotation

Genes annotated directly (7):
- TRIR (telomerase RNA component interacting RNase): enables, IEA; IBA
- EXOG (exo/endonuclease G): enables, IBA; IEA
- XRN1 (5'-3' exoribonuclease 1): enables, IEA
- XRN2 (5'-3' exoribonuclease 2): enables, IEA
- DCLRE1B (DNA cross-link repair 1B): enables, IEA
- FAN1 (FANCD2 and FANCI associated nuclease 1): enables, IBA; IEA
- FEN1 (flap structure-specific endonuclease 1): enables, IBA; IEA

Further genes annotated to more specific terms (8):
CPSF3, DCLRE1A, DCLRE1C, EXO1, EXO5, MGME1, PLD3, PLD4
